Organism: Caenorhabditis elegans
Source: Gene Ontology annotations
Aspect: molecular function
Evidence codes: IBA biological aspect of ancestor

Genes annotated directly (1):
- thum-1 (THUMP domain-containing protein): enables, IBA

GO term: protein-tRNA adaptor activity
The binding activity of a protein that brings together another protein and a tRNA, permitting those molecules to function in a coordinated way.
Identifier: GO:0180014
Parent terms: is a protein-RNA adaptor activity
